response to temperature stimulus
Caenorhabditis elegans, Gene Ontology annotations

Any process that results in a change in state or activity of a cell or an organism (in terms of movement, secretion, enzyme production, gene expression, etc.) as a result of a temperature stimulus.

Identifier: GO:0009266
Synonyms: response to thermal stimulus
Parent terms: is a response to abiotic stimulus
Child terms with annotated genes: response to heat (80); response to cold (3); detection of temperature stimulus (9); thermosensory behavior (14); thermotaxis (14)
Aspect: biological process
Evidence codes: IEA electronic annotation; IMP mutant phenotype

Genes annotated directly (8):
- daf-11 (Receptor-type guanylate cyclase daf-11;guanylate cyclase): involved in, IMP (causally upstream of regulation of dauer larval development) PMID:21124868; IEA
- daf-25 (Dauer abnormal formation protein 25): involved in, IMP (causally upstream of negative regulation of dauer larval development) PMID:21124868
- daf-7 (Dauer larva development regulatory growth factor daf-7): involved in, IMP (causally upstream of regulation of dauer larval development) PMID:8893028
- gcy-29 (Receptor-type guanylate cyclase gcy-29): involved in, IEA
- gcy-8 (Receptor-type guanylate cyclase gcy-8): involved in, IEA
- mek-1 (Dual specificity mitogen-activated protein kinase kinase mek-1): involved in, IMP PMID:15116070
- oga-1 (protein O-GlcNAcase): involved in, IMP PMID:24706800
- ogt-1 (UDP-N-acetylglucosamine--peptide N-acetylglucosaminyltransferase;protein O-GlcNAc transferase): involved in, IMP PMID:24706800

Further genes annotated to more specific terms (108):
skn-1, pqm-1, dpff-1, zyg-8, tbg-1, epi-1, apy-1, hpk-1, jnk-1, kin-29, ocr-2, egl-8, dac-1, scl-1, srtx-1, hsf-1, prmt-1, sir-2.1, hid-1, ola-1, pmk-1, hsp-1, zyg-1, par-5, natc-1,
maco-1, tiar-2, hsp-16.49, tax-4, daf-16, swan-2, tmem-135, pptr-1, dcs-1, pept-1, hif-1, cnx-1, rle-1, crt-1, zmp-2, sma-9, ZK1128.7, hsp-16.21, hsp-12.3, xbp-1, hsb-1, npp-6, seb-3, flp-6, gcy-23,
hsp-17, ttx-7, gcs-1, rnp-9, mtl-2, lmd-3, sti-1, dnj-12, hsp-16.2, cmk-1, paqr-2, hsp-70, sir-2.4, rcan-1, sel-12, ceh-14, lgg-1, daf-18, ttx-1, che-11, tax-2, lea-1, dnj-10, ocr-1, hsp-25,
Y55F3BR.6, hsp-12.6, hsp-16.11, gcy-18, hsp-16.48, jmjc-1, npr-1, atx-2, goa-1, tax-6, gst-10, dnj-19, dgk-3, dcap-1, hsp-16.20, hsp-90, ttx-3, hsp-12.2, daf-12, cng-3, hsp-16.41, sip-1, daf-2, hsp-12.1, hsp-43,
ucp-4, sea-2, hsp-16.1, prdx-2, glr-3, mtl-1, dcap-2, swan-1
